Organism: Homo sapiens
Source: Harmonizome dataset GeneSigDB Published Gene Signatures
Set type: PubMedID
Association: gene-PubMedID associations by PubMedID of publication reporting gene signature
Measurement: association by data aggregation

Genes (19):
- RHOU (ras homolog family member U)
- CLU (clusterin)
- H2BC21 (H2B clustered histone 21)
- PMEPA1 (prostate transmembrane protein, androgen induced 1)
- IGF1 (insulin like growth factor 1)
- CDC42EP3 (CDC42 effector protein 3)
- IGF1R (insulin like growth factor 1 receptor)
- EPHA3 (EPH receptor A3)
- MAGEC2 (MAGE family member C2)
- ID2 (inhibitor of DNA binding 2)
- FKBP5 (FKBP prolyl isomerase 5)
- FN1 (fibronectin 1)
- MAP2 (microtubule associated protein 2)
- FGFR1OP2 (FGFR1 oncogene partner 2)
- GHR (growth hormone receptor)
- CENPF (centromere protein F)
- PRKACB (protein kinase cAMP-activated catalytic subunit beta)
- ITGB5 (integrin subunit beta 5)
- EAF2 (ELL associated factor 2)

Gene list: 19347029-Table2
Study: PMID:19347029
Link: http://genesigdb.org/genesigdb/signaturedetail.jsp?signatureId=19347029-Table2
